Gene list: ACTR6
Species: Homo sapiens
Database: Enrichr library BioPlex 2017
Set type: proteins that physically interact with the named protein or belong to its complex
Resource: http://bioplex.hms.harvard.edu/

Genes (13):
- CARD8 (caspase recruitment domain family member 8)
- DMAP1 (DNA methyltransferase 1 associated protein 1)
- FUZ (fuzzy planar cell polarity protein)
- H2BC1 (H2B clustered histone 1)
- NFATC2IP (nuclear factor of activated T cells 2 interacting protein)
- P4HA3 (prolyl 4-hydroxylase subunit alpha 3)
- QPRT (quinolinate phosphoribosyltransferase)
- RUVBL1 (RuvB like AAA ATPase 1)
- RUVBL2 (RuvB like AAA ATPase 2)
- SRCAP (Snf2 related CREBBP activator protein)
- UBXN2B (UBX domain protein 2B)
- YEATS4 (YEATS domain containing 4)
- ZNHIT1 (zinc finger HIT-type containing 1)
